mmu-miR-6357
Mus musculus, DIANA-TarBase v9

Targets supported by HITS-CLIP (18):
- Txn1 (thioredoxin 1)
- Laptm4a (lysosomal-associated protein transmembrane 4A)
- Kpna4 (karyopherin subunit alpha 4)
- Slc16a3 (solute carrier family 16 (monocarboxylic acid transporters), member 3)
- Cdk6 (cyclin dependent kinase 6)
- Cald1 (caldesmon 1)
- Mdn1 (midasin AAA ATPase 1)
- Gm45928 (predicted gene, 45928)
- P2ry10b (purinergic receptor P2Y, G-protein coupled 10B)
- Plekhf2 (pleckstrin homology and FYVE domain containing 2)
- Dct (dopachrome tautomerase)
- Glyr1 (glyoxylate reductase 1 homolog (Arabidopsis))
- Sltm (SAFB-like, transcription modulator)
- Abi2 (abl interactor 2)
- Rcor1 (REST corepressor 1)
- Mcl1 (myeloid cell leukemia sequence 1)
- Tmem165 (transmembrane protein 165)
- Clcf1 (cardiotrophin-like cytokine factor 1)
